# Yellow nail syndrome

Organism: Homo sapiens
Source: Enrichr library Rare Diseases AutoRIF ARCHS4 Predictions
Set type: genes associated with a disease
Resource: https://amp.pharm.mssm.edu/geneshot/

Genes (200):
ABTB2, ACOD1, ACP2, ACP5, ACSL1, ACSM5, ADORA2A, ADRM1, AMPD3, ARHGAP31, ARID5A, ARPC1B, AURKAIP1, BATF, BCAP31, BCL3, C1QA, C1QC, C9, CAPG, CAPZB, CCL3, CCL3L1, CCL3L3, CCND3,
CCR5, CCRL2, CD14, CD163, CD274, CD3E, CD40, CD68, CEBPB, CHMP4B, CHST7, CLCF1, CREG1, CST3, CSTB, CTSA, CTSB, CTSZ, CXCL2, CXCL3, DHX58, DTX2, DUSP2, DUSP5, ECM1,
EHD1, EMILIN2, EMP3, ENG, EPOP, F9, FCGRT, FFAR3, FLVCR2, FOLR2, FTH1, FTL, FUCA1, G0S2, GADD45B, GBP2, GGTA1P, GIMAP5, GIMAP7, GM2A, GPR132, GPR84, GPX1, GPX4, GRAMD1A,
GRN, GSTO1, HAPLN3, ICAM1, IER3, IFI35, IL10, IL10RA, IL15RA, IL1B, IL1RN, IL27, IL6, INSIG1, IRAK2, ISG20, ITIH4, JOSD2, KCNN4, KMO, LACTB, LCP2, LGMN, LILRB2, LILRB4,
LILRB5, LPXN, MAN2B1, MAP2K3, METRNL, MFSD2A, MGAT1, MGLL, MMP19, MMP9, MOB2, MOB3C, MRPL23, MSC, NAPA, NECAP2, NEURL3, NFKB1, NFKB2, NFKBIE, NINJ1, NIPAL4, NPC2, NPL, NR1H3,
NUCB1, OASL, OAZ1, OSCAR, PDGFB, PFKFB3, PIK3R5, PILRA, PIM3, PLAUR, PLD3, PLEKHM2, PLEKHO1, PPIF, PSAP, PSTPIP2, PTGS2, PTPN1, PXDC1, RAB20, RAB7B, RASL11A, RELB, RHOG, RNASE1,
RNF19B, RNPEPL1, RP11-295K3.1, RP4-583P15.15, S100A11, SDS, SEMA6B, SERPINB2, SH3BGRL3, SIGLEC1, SIRPA, SLAMF1, SLAMF7, SLC15A3, SLC2A6, SLC43A3, SLC66A2, SMIM3, SOCS1, SOCS3, SOD2, SPHK1, SPSB1, SQOR, SRC,
STAB1, STX11, TCF7, TICAM1, TMEM51, TMEM70, TNFAIP2, TNFAIP8, TNFRSF1B, TNFSF9, TNIP1, TNIP3, TOM1, TPRA1, TRADD, TRAF1, TRBC2, TRIP10, TSPAN33, TSPO, TWF2, VSIG4, XXBAC-BPG116M5.17, ZC3H12A, ZGPAT
